# PMC8724844-bt-30-1-98-supple2.xlsx-Hallmark pathways-RELA RELA

Organism: Homo sapiens
Source: Enrichr library Rummagene transcription factors
Set type: gene sets mined from supplementary tables of open-access papers
Resource: https://rummagene.com/

Genes (42):
RXRG, PARP12, SRC, MKRN1, MTHFR, CYP1A1, UXT, EIF4A3, BRAF, NDUFB7, LPAR1, GOLGA4, PRRX1, EXO1, SDHD, CXCL3, GPD1L, SOD1, ALDOA, NEK7, CYP51A1, RANBP1, CROT, NDST1, PPP2R1B,
CXCL1, FGL2, CNTFR, SNX24, KLF7, CD7, ABHD4, B3GALT6, CCT2, DGCR8, BCAR3, MKRN4P, CXCL2, CPQ, PAPSS2, MB, IL15

Study: PMC8724844
